# ID

Organism: Homo sapiens
Source: NetPath, Enrichment Map gene sets

Genes (20):
HES1 MAP2K2 MAPK3 RAF1 ID3 PAX5 FHL2 RBL2 MYF5 PSMD4 MAP2K1 MAPK1 CDK2 SMURF2 ELK3 TCF3 ATF3 RB1 RBL1 TCF7L2
